# eiF2alpha phosphorylation in response to endoplasmic reticulum stress (GO:0036492)

Organism: Mus musculus
Source: miEAA, GO Annotations indirect mature

microRNAs (2):
mmu-let-7b-5p, mmu-miR-217-5p
